GO term: dynein heavy chain binding
Species: Xenopus laevis
Database: Gene Ontology annotations
Description: Binding to a heavy chain of the dynein complex.
Identifier: GO:0045504
Parent terms: is a protein binding
Aspect: molecular function
Evidence codes: IEA electronic annotation

Genes annotated directly (2):
- dync2i1.L (dynein 2 intermediate chain 1 L homeolog): enables, IEA
- dync2i1.S (dynein 2 intermediate chain 1 S homeolog): enables, IEA
